Organism: Homo sapiens
Source: Comparative Toxicogenomics Database

Marker or mechanism genes (16):
- SERPINA1 (serpin family A member 1): PMID 12368052
- SPP1 (secreted phosphoprotein 1): PMID 16221779, 21514415
- NLRP3 (NLR family pyrin domain containing 3): PMID 24142982
- PRDX2 (peroxiredoxin 2): PMID 22537621
- PRDX1 (peroxiredoxin 1): PMID 22537621
- IL1B (interleukin 1 beta): PMID 8473757
- NOS2 (nitric oxide synthase 2): PMID 12160931
- GSTT1 (glutathione S-transferase theta 1): PMID 17563610
- ATF6 (activating transcription factor 6): PMID 25324550
- TPM4 (tropomyosin 4): PMID 22537621
- HSPA5 (heat shock protein family A (Hsp70) member 5): PMID 25324550
- RETNLA: PMID 26699812
- ARG1 (arginase 1): PMID 26699812
- TNF (tumor necrosis factor): PMID 20486865, 8473757
- DDIT3 (DNA damage inducible transcript 3): PMID 25324550
- CFD (complement factor D): PMID 22832039

Disease: Asbestosis
Identifier: MESH:D001195
